Stylonychia lemnae: curated Gene Ontology annotations
Source: UniProt-GOA
Evidence codes: ISS sequence or structural similarity

GTPase activity (molecular function, GO:0003924)
- P07304 (Tubulin alpha-1 chain): enables, ISS
- P09243 (Tubulin alpha-2 chain): enables, ISS
